Organism: Homo sapiens
Source: GenCC gene-disease validity submissions

Genes (1):
- RNU7-1 (RNA, U7 small nuclear 1): moderate (autosomal recessive, ClinGen) PMID:33230297 PMID:35320431

Disease: RNU7-1-related type 1 interferonopathy
Identifier: MONDO:0700263
